Organism: Homo sapiens
Source: MSigDB 2026.2.Hs, GO cellular component

Members (27):
BAIAP2, CALB1, CALM3, DAG1, FABP5, FBXO45, FUS, GNAQ, HOMER1, HTT, KIF5A, KIF5B, KIF5C, NEDD4, PIAS1, PIAS3, PIN1, PLCB1, PLCB3, PRKCG, SENP1, SENP5, SENP7, SUMO3, SYT1,
UBE2I, UBE3A

Set: GOCC_POSTSYNAPTIC_CYTOSOL
postsynaptic cytosol
Exact source: GO:0099524
